# Enterobacteriaceae Infections

Organism: Homo sapiens
Source: Rat Genome Database disease ontology annotations
Evidence codes: ISO sequence orthology

Infections with bacteria of the family ENTEROBACTERIACEAE.

Genes annotated directly (2):
- FGF7 (fibroblast growth factor 7): ISO PMID:10338516
- CSF3 (colony stimulating factor 3): ISO PMID:9835289

Further genes annotated to more specific terms (49):
- CFTR (CF transmembrane conductance regulator)
- IFNG (interferon gamma)
- TLR5 (toll like receptor 5)
- APOE (apolipoprotein E)
- TLR9 (toll like receptor 9)
- ANK1 (ankyrin 1)
- LTA (lymphotoxin alpha)
- COQ7 (coenzyme Q7, hydroxylase)
- SLC11A1 (solute carrier family 11 member 1)
- MAVS (mitochondrial antiviral signaling protein)
- ABCB1 (ATP binding cassette subfamily B member 1)
- IL12B (interleukin 12B)
- IL6 (interleukin 6)
- CCL4 (C-C motif chemokine ligand 4)
- RNASEL (ribonuclease L)
- IFNGR2 (interferon gamma receptor 2)
- IRAK3 (interleukin 1 receptor associated kinase 3)
- IL1B (interleukin 1 beta)
- TLR2 (toll like receptor 2)
- AHR (aryl hydrocarbon receptor)
- PLAC8 (placenta associated 8)
- TLR7 (toll like receptor 7)
- CCL4L2 (C-C motif chemokine ligand 4 like 2)
- ADAR (adenosine deaminase RNA specific)
- HLA-DQA1 (major histocompatibility complex, class II, DQ alpha 1)
- IL10 (interleukin 10)
- SLC6A4 (solute carrier family 6 member 4)
- CXCL1 (C-X-C motif chemokine ligand 1)
- ERAP2 (endoplasmic reticulum aminopeptidase 2)
- EGF (epidermal growth factor)
- MUC2 (mucin 2, oligomeric mucus/gel-forming)
- CXCL8 (C-X-C motif chemokine ligand 8)
- IFNGR1 (interferon gamma receptor 1)
- AICDA (activation induced cytidine deaminase)
- HLA-DRB1 (major histocompatibility complex, class II, DR beta 1)
- CCR5 (C-C motif chemokine receptor 5)
- IL23A (interleukin 23 subunit alpha)
- CHIT1 (chitinase 1)
- LCN2 (lipocalin 2)
- TNF (tumor necrosis factor)
- HAMP (hepcidin antimicrobial peptide)
- IDO1 (indoleamine 2,3-dioxygenase 1)
- TREM1 (triggering receptor expressed on myeloid cells 1)
- TLR4 (toll like receptor 4)
- IL17A (interleukin 17A)
- HBA2 (hemoglobin subunit alpha 2)
- HBA1 (hemoglobin subunit alpha 1)
- NTRK2 (neurotrophic receptor tyrosine kinase 2)
- HLA-DQB1 (major histocompatibility complex, class II, DQ beta 1)

Identifier: DOID:9003491
Synonyms: Enterobacteriaceae Infection; Enterobacterial Infection; Enterobacterial Infections
Parent terms: is a Gram-Negative Bacterial Infections
Child terms with annotated genes: salmonellosis (18); shigellosis (5); Escherichia Coli Infections (16); Yersinia Infections (6); Klebsiella Infections (14)
